primary autosomal recessive microcephaly 31
Caenorhabditis elegans, Alliance of Genome Resources disease annotations

A primary autosomal recessive microcephaly that is characterized by progressive small head circumference and poor overall postnatal growth and that has material basis in homozygous mutation in the CDK4 gene on chromosome 12q14.

Identifier: DOID:0051074
Synonyms: MCPH31
Parent terms: is a autosomal recessive primary microcephaly
Evidence codes: IEA electronic annotation

Associated genes (1):
- cdk-4 (Cyclin-dependent kinase 4 homolog): implicated via orthology, IEA based on CDK4 (Hsa)
